Relations of Homo sapiens IMMT in curated interaction databases, through Pathway Commons

IMMT interacts with AAR2 (BioGRID) [PMID 28515276]; ABAT (BIND) [PMID 15383276]; ABCA10 (HPRD) [PMID 11239393]; ABCD1 (BioGRID) [PMID 31536960]; ABCE1 (BioGRID) [PMID 25659154]; ACE2 (BioGRID) [PMID 34709727, 36057605]; ACO2 (BioGRID) [PMID 27684187]; ACTB (IntAct/BioGRID) [PMID 26496610]; ADCK1 (BioGRID) [PMID 27499296]; ADCK5 (BioGRID) [PMID 27499296]; ADPRH (BIND) [PMID 15383276]; ADRB2 (BioGRID) [PMID 23798571]; ADSS2 (BIND) [PMID 15383276]; AGO1 (IntAct) [PMID 17932509]; AGR2 (BioGRID) [PMID 30575818]; AIFM1 (IntAct/BioGRID) [PMID 29568061, 34079125]; AKAP1 (BioGRID) [PMID 34079125]; AKTIP (IntAct/BioGRID/HPRD) [PMID 16169070]; ALAS2 (BIND) [PMID 15383276]; ALB (IntAct/BioGRID) [PMID 21900206]; ALPL (BIND) [PMID 15383276]; AMBRA1 (BioGRID) [PMID 30166453]; ANLN (BioGRID) [PMID 31586073]; ANPEP (BioGRID) [PMID 34709727]; ANTKMT (IntAct/BioGRID/HPRD) [PMID 16169070].
IMMT interacts with APOO (BioGRID) [PMID 32877691]; APOOL (BioGRID) [PMID 27499296, 33961781]; APP (IntAct) [PMID 30664241]; ARF6 (IntAct) [PMID 17353931]; ARHGAP24 (BioGRID) [PMID 36168627]; ARMCX2 (BioGRID) [PMID 31536960]; ARMCX3 (IntAct/BioGRID/HPRD) [PMID 16169070]; ASB9 (BioGRID) [PMID 33961781]; ASCC2 (IntAct/BioGRID/HPRD) [PMID 16169070]; ATF2 (IntAct/BioGRID) [PMID 22304920]; ATG16L1 (BioGRID) [PMID 30196744]; ATG2A (IntAct) [PMID 31412244]; ATP5F1A (BioGRID) [PMID 27499296]; ATP5F1B (BioGRID) [PMID 31536960]; ATP5F1C (BioGRID) [PMID 22939629, 31536960]; ATXN1 (IntAct/BioGRID) [PMID 23275563]; ATXN3 (IntAct) [PMID 31379806]; AUH (BioGRID) [PMID 32877691]; AXL (IntAct/BioGRID) [PMID 32707033]; BAG5 (BioGRID) [PMID 32850835]; BAG6 (IntAct/BioGRID/HPRD) [PMID 16169070]; BCKDHA (BioGRID) [PMID 31536960]; BECN1 (IntAct) [PMID 20562859]; BET1 (IntAct/BioGRID) [PMID 29568061]; BIRC3 (BioGRID) [PMID 30948266].
IMMT interacts with BMI1 (IntAct/BioGRID/HPRD) [PMID 16169070, 24457600, 34316702]; BRD4 (BioGRID) [PMID 32416067]; C10orf88 (IntAct/BioGRID/HPRD) [PMID 16169070]; C15orf48 (BioGRID) [PMID 27499296]; C8orf33 (IntAct/BioGRID) [PMID 21900206]; C9orf78 (BioGRID) [PMID 35241646]; CALM1 (BioGRID) [PMID 15840729]; CALM2 (BioGRID) [PMID 15840729]; CALM3 (BioGRID) [PMID 15840729]; CALR (BioGRID) [PMID 31536960]; CANX (IntAct/BioGRID) [PMID 29568061]; CAPZB (BioGRID) [PMID 35271311]; CCDC8 (BioGRID) [PMID 24711643]; CCDC90B (BioGRID) [PMID 32877691]; CCNF (BioGRID) [PMID 36114006]; CCT5 (IntAct/BioGRID/HPRD) [PMID 16169070]; CD244 (IntAct/BioGRID) [PMID 26186194, 28514442, 33961781]; CD81 (BioGRID) [PMID 23463506]; CDC37 (IntAct/BioGRID) [PMID 21900206]; CDC42 (BioGRID) [PMID 31871319]; CDC7 (IntAct/BioGRID) [PMID 32707033]; CDK7 (IntAct/BioGRID) [PMID 32707033]; CDK9 (BioGRID) [PMID 9184228, 26209609, 27684187]; CEP126 (IntAct) [PMID 15383276]; CFAP263 (IntAct/BioGRID/HPRD) [PMID 16169070].
IMMT interacts with CFTR (IntAct/BioGRID) [PMID 26618866, 31324722, 36012204]; CGAS (BioGRID) [PMID 30471916]; CHCHD10 (IntAct/BioGRID) [PMID 26666268, 27499296]; CHCHD3 (IntAct/BioGRID) [PMID 17624330, 26666268, 27153535, 31536960, 33961781]; CHCHD6 (IntAct/BioGRID) [PMID 17624330, 26666268, 27153535]; CHD3 (BIND/IntAct/BioGRID/HPRD) [PMID 15383276, 16169070]; CHMP4B (BioGRID) [PMID 31586073]; CIT (BioGRID) [PMID 31586073]; CLEC14A (BioGRID) [PMID 23979707]; CLEC4D (BioGRID) [PMID 34709727]; CLEC4E (BioGRID) [PMID 34709727]; CLEC5A (IntAct/BioGRID) [PMID 28514442, 33961781]; CLN3 (IntAct/BioGRID) [PMID 20562859, 23464991]; CLPB (BioGRID) [PMID 32877691]; CLPP (BioGRID) [PMID 32628020]; COX14 (IntAct/BioGRID) [PMID 29568061]; COX15 (IntAct/BioGRID) [PMID 29128334, 32877691]; COX4I1 (IntAct/BioGRID) [PMID 29568061, 34079125]; COX7A2 (BioGRID) [PMID 31536960]; COX7C (BioGRID) [PMID 31536960]; CRY1 (BioGRID) [PMID 25756610]; CSTF2 (IntAct/BioGRID/HPRD) [PMID 16169070]; CTNNB1 (BioGRID) [PMID 27684187]; CUL7 (BioGRID) [PMID 24711643]; CYC1 (BioGRID) [PMID 31536960].
IMMT interacts with DDR1 (IntAct) [PMID 22057045]; DDRGK1 (BioGRID) [PMID 32807901]; DDX39B (BioGRID) [PMID 35973989]; DEPTOR (BioGRID) [PMID 35216969]; DHX30 (BioGRID) [PMID 32877691]; DIABLO (BioGRID) [PMID 32877691]; DISC1 (BIND/IntAct/DIP/BioGRID) [PMID 14623284, 17043677, 20880836, 31413325]; DLST (IntAct/BioGRID) [PMID 29128334]; DNAJA3 (BioGRID) [PMID 33957083]; DNAJB1 (BioGRID) [PMID 33957083]; DNAJC11 (IntAct/BioGRID) [PMID 17624330, 26496610, 35271311]; DNAJC19 (BioGRID) [PMID 33957083]; DNAJC25 (BioGRID) [PMID 33957083]; DNAJC30 (BioGRID) [PMID 33957083]; DNAJC4 (BioGRID) [PMID 33957083]; DNAJC5 (BioGRID) [PMID 33957083]; DPF2 (BioGRID) [PMID 28533407]; DSCR9 (IntAct) [PMID 35914814]; DTX3 (BioGRID) [PMID 33403043]; DUSP9 (BioGRID) [PMID 28675297]; E2F3 (IntAct) [PMID 22157815]; ECSIT (IntAct/BioGRID/HPRD) [PMID 16169070]; ECT2 (BioGRID) [PMID 22990118, 31586073]; EEF1A1 (IntAct/BioGRID) [PMID 21900206]; EFTUD2 (BioGRID) [PMID 28515276].
IMMT interacts with EGFR (BioGRID) [PMID 24797263]; EGLN3 (BioGRID) [PMID 26972000]; EIF3F (BioGRID) [PMID 19615732]; EIF3H (IntAct) [PMID 19615732]; EP300 (BioGRID) [PMID 21988832]; ESR1 (IntAct/BioGRID) [PMID 31527615, 33731348]; ESR2 (BioGRID) [PMID 29509190]; EXD2 (BioGRID) [PMID 32877691]; EXOC6 (IntAct/BioGRID) [PMID 27173435]; EXOSC10 (BioGRID) [PMID 15231747]; EZH2 (BioGRID) [PMID 24457600, 36517590]; FAM107A (IntAct/BioGRID) [PMID 30021884]; FANCD2 (BioGRID) [PMID 31180492]; FASTKD5 (BioGRID) [PMID 32877691]; FAXC (BioGRID) [PMID 33961781]; FBXO6 (BioGRID) [PMID 22268729]; FEZ1 (BIND/IntAct/BioGRID/HPRD) [PMID 15383276]; FFAR1 (BioGRID) [PMID 33961781]; FGFR1 (BioGRID) [PMID 18022941]; FHIP2B (IntAct) [PMID 34882091]; FIS1 (BioGRID) [PMID 32877691]; FKBP8 (BioGRID) [PMID 32877691]; FNDC3A (BioGRID) [PMID 32963011]; FRK (IntAct/BioGRID) [PMID 32707033]; FURIN (BioGRID) [PMID 34709727].
IMMT interacts with G3BP2 (IntAct) [PMID 34901782]; GABRA1 (BioGRID) [PMID 36030824]; GADD45G (HPRD) [PMID 16169070]; GATD3 (BioGRID) [PMID 32877691]; GBP5 (IntAct/BioGRID) [PMID 30021884]; GOLT1B (IntAct/BioGRID) [PMID 26496610]; GRB14 (BIND) [PMID 14623284]; GRWD1 (BioGRID) [PMID 29991511]; GSTK1 (IntAct) [PMID 17353931]; HADHA (BioGRID) [PMID 31536960]; HADHB (BioGRID) [PMID 31536960]; HAP1 (BioGRID/HPRD) [PMID 15383276]; HDAC6 (BioGRID) [PMID 35676659]; HEXIM1 (BioGRID) [PMID 29845934]; HIVEP1 (BioGRID) [PMID 21988832]; HJURP (IntAct/BioGRID) [PMID 16169070]; HMOX2 (IntAct/BioGRID) [PMID 21900206]; HNF4A (BIND) [PMID 14988562]; HNRNPD (BioGRID) [PMID 15231747]; HNRNPR (BioGRID) [PMID 22939629]; HP1BP3 (BioGRID) [PMID 22939629]; HSF1 (BioGRID) [PMID 36339263]; HSP90B1 (BioGRID) [PMID 31536960]; HSPA8 (BioGRID) [PMID 32687490]; HSPB1 (BioGRID) [PMID 30669930].
IMMT interacts with HTRA2 (IntAct/BioGRID) [PMID 31617661]; HTT (IntAct/BioGRID) [PMID 25959826, 32814053]; IFITM1 (BioGRID) [PMID 34709727]; IFITM3 (BioGRID) [PMID 34709727]; IMMP1L (BioGRID) [PMID 31617661]; IMMP2L (BioGRID) [PMID 31617661]; IRAK1 (IntAct/BioGRID) [PMID 25852190]; ISG15 (BioGRID) [PMID 33024031]; ITFG1 (BioGRID) [PMID 25437307]; ITGA4 (BioGRID) [PMID 22623428]; JUN (IntAct) [PMID 25609649]; KBTBD4 (BioGRID) [PMID 33417871]; KDM1A (IntAct/BioGRID/HPRD) [PMID 16169070]; KDSR (BioGRID) [PMID 33961781]; KIF14 (BioGRID) [PMID 31586073]; KIF20A (BioGRID) [PMID 31586073]; KIF22 (IntAct/BioGRID/HPRD) [PMID 16169070]; KIF23 (BioGRID) [PMID 31586073]; KLF16 (IntAct/BioGRID) [PMID 35140242]; KPNA2 (BioGRID) [PMID 21988832]; LACTB (IntAct/BioGRID) [PMID 31536960, 31617661]; LAMP1 (BioGRID) [PMID 34079125]; LGALS9 (BioGRID) [PMID 31995728]; LGR4 (BioGRID) [PMID 24639526]; LMBR1L (BioGRID) [PMID 31073040].
IMMT interacts with LMTK3 (IntAct/BioGRID) [PMID 35384245]; LONP1 (BioGRID) [PMID 32877691]; LRIF1 (BIND/IntAct/BioGRID/HPRD) [PMID 15383276]; LRRC59 (BioGRID) [PMID 31536960]; LRRK2 (IntAct) [PMID 31046837]; LRRN4CL (BioGRID) [PMID 33961781]; LTK (IntAct/BioGRID) [PMID 35384245]; MAD2L2 (BioGRID) [PMID 30154076]; MAGEA6 (IntAct) [PMID 17353931]; MAGEA8 (BioGRID) [PMID 33961781]; MAP1B (BioGRID) [PMID 35777956]; MAP2K2 (IntAct/BioGRID) [PMID 31980649]; MAP4 (IntAct/BioGRID) [PMID 30021884]; MAPT (IntAct) [PMID 35063084]; MARCHF5 (BioGRID) [PMID 32877691]; MCU (BioGRID) [PMID 32877691]; MCUB (BioGRID) [PMID 32877691]; MCUR1 (BioGRID) [PMID 32877691]; MDC1 (BioGRID) [PMID 22990118]; MECOM (BioGRID) [PMID 23858473]; MED13L (IntAct/BioGRID) [PMID 30021884]; MEPCE (BioGRID) [PMID 29845934]; MERTK (IntAct/BioGRID) [PMID 35384245]; MFSD4A (BioGRID) [PMID 33961781]; MGARP (BioGRID) [PMID 33961781].
IMMT interacts with MGST3 (IntAct/BioGRID) [PMID 29568061]; MICOS10 (BioGRID) [PMID 22114354]; MICOS13 (BioGRID) [PMID 27499296]; MMGT1 (IntAct/BioGRID) [PMID 26496610]; MOB3A (BioGRID) [PMID 37536630]; MOB3B (BioGRID) [PMID 37536630]; MRPL44 (IntAct/BioGRID/HPRD) [PMID 16169070, 21900206]; MRPL58 (IntAct/BioGRID) [PMID 20186120]; MSMO1 (BioGRID) [PMID 22939629]; MTCH1 (BioGRID) [PMID 32877691]; MTCH2 (BioGRID) [PMID 27684187, 32877691]; MTM1 (BioGRID) [PMID 27432908, 28675297]; MTNAP1 (BioGRID) [PMID 32877691]; MTX1 (IntAct) [PMID 17624330]; MTX2 (IntAct/BioGRID) [PMID 17624330, 26344197, 26496610, 28514442, 32877691, 33961781]; MYC (IntAct/BioGRID) [PMID 21150319, 29467282]; MYH9 (IntAct/BioGRID) [PMID 26496610]; MYO19 (IntAct/BioGRID) [PMID 26496610]; NCKIPSD (IntAct) [PMID 35016035]; NCSTN (IntAct/BioGRID) [PMID 26496610]; NDEL1 (IntAct/DIP/BioGRID) [PMID 20880836]; NDUFA10 (BioGRID) [PMID 26344197]; NDUFA12 (IntAct/BioGRID) [PMID 24344204]; NDUFA4 (BioGRID) [PMID 27499296]; NDUFA9 (BioGRID) [PMID 22939629, 26344197].
IMMT interacts with NDUFB9 (IntAct/BioGRID/HPRD) [PMID 16169070]; NDUFS1 (BioGRID) [PMID 31536960]; NDUFS2 (BioGRID) [PMID 31536960]; NDUFS3 (BioGRID) [PMID 27499296, 31536960]; NDUFS8 (BioGRID) [PMID 31536960]; NDUFV1 (BioGRID) [PMID 31536960]; NEK2 (IntAct/BioGRID) [PMID 21900206]; NEK4 (IntAct/BioGRID) [PMID 25798074]; NIPSNAP3A (IntAct/BioGRID/HPRD) [PMID 16169070]; NOL8 (IntAct/BioGRID) [PMID 30021884]; NOS3 (IntAct/BioGRID) [PMID 21163940]; NRIP1 (IntAct) [PMID 35914814]; NTRK1 (BioGRID) [PMID 25921289]; NUP35 (BioGRID) [PMID 32344865]; NUPR1 (BioGRID) [PMID 32780723]; OBSL1 (BioGRID) [PMID 24711643]; OCIAD1 (BioGRID) [PMID 27499296, 29937147, 32877691]; OMA1 (IntAct/BioGRID) [PMID 31617661]; OPA1 (BioGRID) [PMID 32877691]; OPTN (BioGRID) [PMID 31723608]; OTUB1 (IntAct/BioGRID) [PMID 26752685]; OVOL2 (BioGRID) [PMID 35896951]; P2RY8 (BioGRID) [PMID 33961781]; PAK2 (IntAct/BioGRID) [PMID 32707033]; PARL (BioGRID) [PMID 31617661].
IMMT interacts with PARP1 (BioGRID) [PMID 19762472]; PCNP (BioGRID) [PMID 33961781]; PDE2A (BioGRID) [PMID 33087821]; PDE4B (BioGRID) [PMID 34039624]; PDE4DIP (IntAct/BioGRID) [PMID 21900206, 30021884]; PDHA1 (IntAct/BioGRID) [PMID 29128334, 31536960]; PDHB (BioGRID) [PMID 31536960]; PFDN1 (IntAct/BioGRID/HPRD) [PMID 16169070, 21900206]; PGR (IntAct) [PMID 33846359]; PHB2 (BioGRID) [PMID 31536960, 34079125]; PHLDA3 (IntAct) [PMID 17353931]; PIAS4 (BIND/IntAct/BioGRID/HPRD) [PMID 15383276]; PIH1D1 (BioGRID) [PMID 28515276]; PINK1 (BioGRID) [PMID 19152501, 27153535]; PLA2G15 (IntAct/BioGRID/HPRD) [PMID 16169070]; PLEKHA4 (BioGRID) [PMID 31091453]; PLGRKT (IntAct/BioGRID) [PMID 29568061]; PPID (IntAct/BioGRID) [PMID 30021884]; PPOX (IntAct/BioGRID/HPRD) [PMID 16169070]; PRC1 (BioGRID) [PMID 31586073]; PRDM16 (BioGRID) [PMID 30462309]; PRKCZ (BioGRID) [PMID 29491746]; PRKD1 (IntAct/BioGRID) [PMID 31980649]; PRKN (BioGRID) [PMID 35509820]; PRRC2A (BIND/IntAct/BioGRID/HPRD) [PMID 14667819].
IMMT interacts with PTH2R (BioGRID) [PMID 33961781]; PTPMT1 (BioGRID) [PMID 27499296]; PTPN1 (BioGRID) [PMID 32877691]; PTPN11 (IntAct) [PMID 35384245]; PTPRM (BioGRID) [PMID 28675297]; PTRH2 (BioGRID) [PMID 29568061]; RAB5C (IntAct/BioGRID) [PMID 26496610]; RAB7A (IntAct/BioGRID) [PMID 26496610, 34432599]; RAB9A (IntAct/BioGRID) [PMID 29568061]; RAC1 (BioGRID) [PMID 31871319]; RAC2 (BioGRID) [PMID 31871319]; RAC3 (BioGRID) [PMID 31871319]; RANBP9 (BioGRID) [PMID 35833506]; RECQL4 (BioGRID) [PMID 29229926]; RER1 (IntAct/BioGRID/HPRD) [PMID 16169070]; RHOA (BioGRID) [PMID 31871319]; RHOB (BioGRID) [PMID 31871319]; RHOC (BioGRID) [PMID 31871319]; RHOD (BioGRID) [PMID 31871319]; RHOF (BioGRID) [PMID 31871319]; RHOG (BioGRID) [PMID 31871319]; RHOH (BioGRID) [PMID 31871319]; RHOJ (BioGRID) [PMID 31871319]; RHOQ (BioGRID) [PMID 31871319]; RHOT2 (BioGRID) [PMID 32877691].
IMMT interacts with RHOU (BioGRID) [PMID 31871319]; RMDN3 (BioGRID) [PMID 32877691]; RMND1 (BioGRID) [PMID 32877691]; RND1 (BioGRID) [PMID 31871319]; RND2 (BioGRID) [PMID 31871319]; RNF113A (BioGRID) [PMID 35819319]; RNF126 (BioGRID) [PMID 26508657]; RNF26 (BioGRID) [PMID 32614325]; RPS27A (DIP) [PMID 20880836]; RPUSD4 (BioGRID) [PMID 32877691]; SAMM50 (IntAct/BioGRID) [PMID 17624330, 27153535, 32877691, 34037656]; SCO1 (IntAct/BioGRID) [PMID 29568061]; SDHAF2 (IntAct/BioGRID/HPRD) [PMID 16169070]; SENP3 (BioGRID) [PMID 26511642]; SF3A2 (IntAct/BioGRID) [PMID 30021884]; SFPQ (BioGRID) [PMID 26344197]; SFXN1 (IntAct/BioGRID) [PMID 29568061, 34079125]; SGPL1 (BioGRID) [PMID 26344197]; SIRT7 (BioGRID) [PMID 22586326]; SKIC3 (IntAct/BioGRID) [PMID 30021884]; SLC15A1 (BioGRID) [PMID 33961781]; SLC16A11 (IntAct) [PMID 28666119]; SLC18A2 (BioGRID) [PMID 33961781]; SLC25A1 (BioGRID) [PMID 26344197]; SLC25A12 (BioGRID) [PMID 26344197, 32877691].
IMMT interacts with SLC25A13 (BioGRID) [PMID 26344197]; SLC25A46 (BioGRID) [PMID 28057766, 32877691]; SLC25A51 (BioGRID) [PMID 32877691]; SLC2A1 (BioGRID) [PMID 33961781]; SLC2A8 (BioGRID) [PMID 33961781]; SLC33A1 (IntAct/BioGRID) [PMID 26496610]; SMARCB1 (IntAct) [PMID 30108113]; SMN1 (IntAct/BioGRID) [PMID 21900206]; SMN2 (IntAct/BioGRID) [PMID 21900206]; SNAI1 (BioGRID) [PMID 29331416]; SNAPIN (IntAct/BioGRID/HPRD) [PMID 16169070]; SPRTN (BioGRID) [PMID 33567341]; SPSB4 (BioGRID) [PMID 33961781]; SQSTM1 (BioGRID) [PMID 34037656]; SRRT (IntAct/BioGRID) [PMID 16169070]; STIP1 (BioGRID) [PMID 33239621]; STMN4 (IntAct/BioGRID/HPRD) [PMID 16169070]; STX5 (IntAct/BioGRID/HPRD) [PMID 16169070]; SURF1 (BioGRID) [PMID 32877691]; SUZ12 (BioGRID) [PMID 24457600]; TAF1D (IntAct/BioGRID) [PMID 21900206]; TBCK (IntAct/BioGRID) [PMID 32707033]; TBL2 (BioGRID) [PMID 31536960]; TCF3 (BioGRID) [PMID 22354994]; TGFB1 (BioGRID) [PMID 27684187].
IMMT interacts with TGOLN2 (IntAct/BioGRID) [PMID 29568061]; TIMM29 (BioGRID) [PMID 32877691]; TIPARP (BioGRID) [PMID 35439318]; TK1 (IntAct/BioGRID) [PMID 21900206]; TMEM70 (BioGRID) [PMID 32877691]; TMPO (BioGRID) [PMID 28902428]; TMPRSS11B (BioGRID) [PMID 34709727]; TMPRSS2 (BioGRID) [PMID 34709727]; TNNT1 (IntAct/BioGRID) [PMID 21900206]; TOMM20 (IntAct/BioGRID) [PMID 29568061]; TOMM22 (IntAct/BioGRID) [PMID 29568061, 31536960]; TOMM40 (IntAct/BioGRID) [PMID 26496610]; TOMM5 (BioGRID) [PMID 31536960]; TOP3B (BioGRID) [PMID 34709727]; TRAF3IP1 (IntAct/BioGRID) [PMID 17043677, 31413325]; TRAK1 (BioGRID) [PMID 33961781]; TRAK2 (BioGRID) [PMID 33961781]; TRIB2 (IntAct/BioGRID) [PMID 32707033]; TRIM24 (BioGRID) [PMID 35803934]; TRIM33 (BioGRID) [PMID 36261009]; TRIM37 (BioGRID) [PMID 33194618]; TRIM67 (BioGRID) [PMID 36215168]; TSBP1 (HPRD) [PMID 16169070]; TSFM (BioGRID) [PMID 32877691]; TSG101 (IntAct) [PMID 19549727].
IMMT interacts with TUBGCP3 (IntAct/BioGRID) [PMID 21900206]; TXNDC9 (IntAct/BioGRID/HPRD) [PMID 16169070]; UBA52 (DIP) [PMID 20880836]; UBB (DIP) [PMID 20880836]; UBC (IntAct/DIP) [PMID 20880836]; UBE2L6 (BioGRID) [PMID 27684187]; UBQLN4 (IntAct/BioGRID/HPRD) [PMID 16713569]; UBTFL6 (IntAct/BioGRID) [PMID 30021884]; UFL1 (BioGRID) [PMID 32807901]; UQCRC1 (BioGRID) [PMID 31536960]; UQCRC2 (BioGRID) [PMID 31536960]; UQCRQ (BioGRID) [PMID 26344197, 31536960]; USP11 (BioGRID) [PMID 36490346]; VAPA (IntAct/BioGRID) [PMID 26344197, 26496610]; VCAM1 (IntAct/BioGRID) [PMID 19738201, 22623428]; VCP (BioGRID) [PMID 35562734]; VDAC1 (IntAct/BioGRID) [PMID 26344197, 29128334]; VDAC2 (BioGRID) [PMID 26344197, 31536960]; VDAC3 (BioGRID) [PMID 26344197]; VIRMA (BioGRID) [PMID 29507755]; WDR5 (BioGRID) [PMID 33022573]; WFS1 (BioGRID) [PMID 31536960]; WWOX (BioGRID) [PMID 30619736]; YAP1 (BioGRID) [PMID 25796446]; YME1L1 (IntAct/BioGRID) [PMID 31617661].
IMMT interacts with ZBTB18 (IntAct) [PMID 35800763]; ZBTB2 (BioGRID) [PMID 33301849]; ZFP1 (IntAct/BioGRID) [PMID 30021884]; ZFP36L1 (IntAct) [PMID 36931259]; ZNF598 (BioGRID) [PMID 28685749]; ZRANB1 (BioGRID) [PMID 35944360].
IMMT is in a complex with APOO (IntAct/CORUM) [PMID 14681455, 25997101, 26477565, 30496485, 31387448]; APOOL (IntAct/CORUM) [PMID 14681455, 25997101, 26477565, 30496485, 31387448]; CHCHD3 (IntAct/CORUM) [PMID 14681455, 23676277, 25997101, 26477565, 30496485, 31387448]; CHCHD6 (IntAct/CORUM) [PMID 14681455, 25997101, 26477565, 30496485, 31387448]; DNAJC11 (CORUM) [PMID 26477565]; MICOS10 (IntAct/CORUM) [PMID 14681455, 23676277, 25997101, 26477565, 30496485, 31387448]; MICOS13 (IntAct/CORUM) [PMID 14681455, 25997101, 26477565, 30496485, 31387448]; MTX1 (CORUM) [PMID 26477565]; MTX2 (CORUM) [PMID 26477565]; SAMM50 (CORUM) [PMID 26477565].